RP1 (Homo sapiens): relations recorded in MSigDB transcription factor motif sets

RP1 has its expression controlled by FOXF2; FOXL1; FOXO4; PITX2; POU3F2.